# Primary angle-closure glaucoma

Organism: Homo sapiens
Source: Enrichr library DisGeNET
Set type: genes associated with a disease
Resource: https://www.disgenet.org

Genes (32):
- PCMTD1 (protein-L-isoaspartate (D-aspartate) O-methyltransferase domain containing 1)
- CYP1B1 (cytochrome P450 family 1 subfamily B member 1)
- OPA3 (outer mitochondrial membrane lipid metabolism regulator OPA3)
- PDIA5 (protein disulfide isomerase family A member 5)
- IL1B (interleukin 1 beta)
- ABCC5 (ATP binding cassette subfamily C member 5)
- PARL (presenilin associated rhomboid like)
- COL11A1 (collagen type XI alpha 1 chain)
- OGG1 (8-oxoguanine DNA glycosylase)
- PLEKHA7 (pleckstrin homology domain containing A7)
- OPTN (optineurin)
- HGF (hepatocyte growth factor)
- EPDR1 (ependymin related 1)
- CYP2B6 (cytochrome P450 family 2 subfamily B member 6)
- GLIS3 (GLIS family zinc finger 3)
- NOS3 (nitric oxide synthase 3)
- HTR3D (5-hydroxytryptamine receptor 3D)
- C10orf53 (chromosome 10 open reading frame 53)
- HTR3C (5-hydroxytryptamine receptor 3C)
- CDC42 (cell division cycle 42)
- MTHFR (methylenetetrahydrofolate reductase)
- NTF4 (neurotrophin 4)
- RAC1 (Rac family small GTPase 1)
- NEB (nebulin)
- RASA1 (RAS p21 protein activator 1)
- ST18 (ST18 C2H2C-type zinc finger transcription factor)
- LOXL1 (lysyl oxidase like 1)
- ABCA1 (ATP binding cassette subfamily A member 1)
- BIRC6 (baculoviral IAP repeat containing 6)
- IL1A (interleukin 1 alpha)
- RGS6 (regulator of G protein signaling 6)
- FERMT2 (FERM domain containing kindlin 2)
